Set: Otosalpingitis
Species: Homo sapiens
Database: Harmonizome dataset DISEASES Text-mining Gene-Disease Association Evidence Scores 2025
Set type: disease
Association: gene-disease associations from automated text-mining of biomedical literature
Measurement: association by text-mining

Genes (16):
- SLC36A2 (solute carrier family 36 member 2)
- DBT (dihydrolipoamide branched chain transacylase E2)
- GYPE (glycophorin E (MNS blood group))
- UQCRQ (ubiquinol-cytochrome c reductase complex III subunit VII)
- NDUFS8 (NADH:ubiquinone oxidoreductase core subunit S8)
- RLN2 (relaxin 2)
- ARSB (arylsulfatase B)
- GYPB (glycophorin B (MNS blood group))
- CNGA3 (cyclic nucleotide gated channel subunit alpha 3)
- COXFA4 (cytochrome c oxidase associated subunit FA4)
- NDUFV1 (NADH:ubiquinone oxidoreductase core subunit V1)
- TBXT (T-box transcription factor T)
- UQCRC1 (ubiquinol-cytochrome c reductase core protein 1)
- NDUFS1 (NADH:ubiquinone oxidoreductase core subunit S1)
- NDUFA9 (NADH:ubiquinone oxidoreductase subunit A9)
- UQCRC2 (ubiquinol-cytochrome c reductase core protein 2)
